microRNA set: trans-synaptic signaling by trans-synaptic complex
Species: Homo sapiens
Database: miEAA, miRPathDB GO Biological process mature

microRNAs (3):
hsa-miR-129-1-3p, hsa-miR-129-2-3p, hsa-miR-494-3p
